homologous chromosome segregation (GO:0045143)
Mus musculus, miEAA, GO Annotations indirect mature

microRNAs (8):
- mmu-miR-329-3p
- mmu-miR-342-3p
- mmu-miR-343
- mmu-miR-3473c
- mmu-miR-362-3p
- mmu-miR-377-3p
- mmu-miR-709
- mmu-miR-760-5p
